Organism: Homo sapiens
Source: Harmonizome dataset DISEASES Text-mining Gene-Disease Association Evidence Scores
Set type: disease
Association: gene-disease associations from automated text-mining of biomedical literature
Measurement: association by text-mining

Genes (175):
PTK7, HTR1A, CCKBR, CCK, SLC6A4, MAOA, CRH, NPSR1, USP39, COMT, POMC, TPH2, SLC6A2, DEAF1, RGS2, OR13H1, TMEM132D, CRHR1, HTR2A, TMEM132E, NPS, CCKAR, TPH1, CRHR2, ADORA2A,
PLEKHG1, CALCOCO1, NTRK3, BPI, ANO2, BDNF, SDK2, NPY5R, TMEM98, DBI, MEA1, TRH, HCRT, APOL3, GAD2, ABAT, ADAD2, GRIK5, TRIP12, EFHC2, GABRA5, FOS, HCRTR2, NPY, CYP2D6,
OPRK1, DRD1, GPM6A, MYDGF, KCTD5, DAOA, CYP2D7, HTR1B, APBB1IP, AADACL3, HES5, GAD1, APOL2, CREM, NTF3, MIR22, GRPR, HTR3A, RGS17, RGS7, GABRA6, LSAMP, CC2D1A, GHRH, HTR1D,
HTR2C, MANEA, CORT, GABRB1, SNRPD2, DRD4, GABRB3, SEPTIN11, AVPR1B, SERP1, DRD2, PRLH, AVPR1A, JMJD6, BDKRB2, CYP1A2, MEGF6, HCRTR1, PHGDH, TSPO, USP4, GOLPH3, SLC3A1, TAS1R3, GRM8,
GRM7, APPL1, GRM2, PNOC, AMY1A, AMY1B, AMY1C, ASIC2, IKBKE, PNMT, CYP2C19, GABRA1, NR3C1, SULT1A4, NPPA, ORM1, SRD5A1, PKP1, NPY1R, UCN, PPIG, TRDN, GHRL, KCNK9, CTNND2,
DRD3, UST, NBPF8, PARG, GRIA3, RNASE2, DCXR, AKR1C1, GRIK1, SIM2, NMS, HINT1, PDE4B, TACR1, TMEM51, DRD5, SLC45A2, NPR3, GABRG2, GRM5, OPRL1, SIGLEC10, PREB, PPCS, REST,
SLC17A6, OR6B2, FUT3, CLU, MASP2, ELP1, IGLV3-9, TNFRSF4, PSAP, SPSB1, GAL, DAO, EED, BOC, TAC1, SIX5, ADA, ASIC1, SNRPD1, NOL3, DTNBP1, CTSC, LST1, PIDD1, MID2

Set: panic disorder
An anxiety disorder that is characterized by unexpected and repeated episodes of intense fear accompanied by physical symptoms that may include chest pain, heart palpitations, shortness of breath, dizziness, or abdominal distress. (Human Disease Ontology, DOID_594)
